# face development

Organism: Mus musculus
Source: Gene Ontology annotations
Aspect: biological process
Evidence codes: IDA direct assay; IEA electronic annotation; IGI genetic interaction; IMP mutant phenotype; ISO sequence orthology

The biological process whose specific outcome is the progression of a face from an initial condition to its mature state. The face is the ventral division of the head.

Genes annotated directly (23):
- Braf (B-Raf proto-oncogene, serine/threonine kinase): acts upstream of or within, IGI with Raf1 PMID:18952847
- Ednra (endothelin receptor type A): involved in, IDA (part of cranial skeletal system development; occurs in lower jaw) PMID:18199583; IDA (part of cranial skeletal system development; occurs in upper jaw) PMID:18199583; IMP (part of cranial skeletal system development; occurs in lower jaw) PMID:18199583; IMP (part of cranial skeletal system development; occurs in upper jaw) PMID:18199583
- Srf (serum response factor): acts upstream of or within, IMP PMID:18952847
- Raf1 (Raf1 proto-oncogene, serine/threonine kinase): acts upstream of or within, IGI with Braf PMID:18952847
- Map2k1 (mitogen-activated protein kinase kinase 1): acts upstream of or within, IGI with Map2k2 PMID:18952847
- Grhl2 (grainyhead like transcription factor 2): acts upstream of or within, IMP PMID:21377456
- Hoxb3 (homeobox B3): acts upstream of or within, IDA PMID:21320481
- Map2k2 (mitogen-activated protein kinase kinase 2): acts upstream of or within, IGI with Map2k1 PMID:18952847
- Itga4 (integrin alpha 4): acts upstream of or within, IMP (results in development of embryo) PMID:7539359
- Mapk3 (mitogen-activated protein kinase 3): acts upstream of or within, IGI with Mapk1 PMID:18952847
- Mapk1 (mitogen-activated protein kinase 1): acts upstream of or within, IGI with Mapk3 PMID:18952847; IMP PMID:18952847
- Rarg (retinoic acid receptor, gamma): acts upstream of or within, IGI with Rara (results in development of face) PMID:7607067
- Wnt5a (WNT family member 5A): involved in, IEA; ISO
- Zfand5 (zinc finger, AN1-type domain 5): acts upstream of or within, IMP PMID:17143286
- Sox3 (SRY (sex determining region Y)-box 3): involved in, IMP PMID:17728342
- Zic3 (zinc finger protein of the cerebellum 3): involved in, IMP PMID:17127413
- Chd7 (chromodomain helicase DNA binding protein 7): involved in, IEA; ISO
- Aldh1a3 (aldehyde dehydrogenase family 1, subfamily A3): acts upstream of or within, IGI with Aldh1a2 PMID:17184764
- Rara (retinoic acid receptor, alpha): acts upstream of or within, IGI with Rarg (results in development of face) PMID:7607067
- Ankrd11 (ankyrin repeat domain 11): acts upstream of or within, IMP PMID:33996804 | involved in, IEA
- Aldh1a2 (aldehyde dehydrogenase family 1, subfamily A2): acts upstream of or within, IGI with Aldh1a3 PMID:17184764; IMP PMID:17184764
- Mkks (McKusick-Kaufman syndrome): acts upstream of or within, IMP (occurs in cranium) PMID:18443298
- Bbs4 (Bardet-Biedl syndrome 4): acts upstream of or within, IMP (occurs in cranium) PMID:18443298

Further genes annotated to more specific terms (40):
Kat6a, Specc1l, Tgfb3, Prickle1, Crispld2, Nog, Msx1, Ptpn11, Rab3gap1, Crispld1, Dkk1, Sgpl1, Pdgfra, Arid5b, Stra6, Crebbp, Tiparp, Schip1, Twist2, Tcf7l2, Plekha1, Rras, Zfp950, Tgfb1, Csrnp1,
Tbx1, Asph, Col1a1, Dlx5, Ep300, Tgfb2, Cdk2ap1, Ski, Scx, Lrp6, Tfap2a, Pax9, Lef1, Mmp2, Nipbl

Identifier: GO:0060324
Parent terms: is a animal gross anatomical part developmental process; part of head development
Child terms with annotated genes: face morphogenesis (41)
